# precluding

Organism: Homo sapiens
Source: Harmonizome dataset GeneRIF Biological Term Annotations
Set type: biological term
Association: gene-biological term associations from literature-supported statements describing functions of genes
Measurement: association by literature curation

Genes (9):
- AGO2 (argonaute RISC catalytic component 2)
- CLCN1 (chloride voltage-gated channel 1)
- EIF4E (eukaryotic translation initiation factor 4E)
- ESR2 (estrogen receptor 2)
- KMT5AP1 (KMT5A pseudogene 1)
- LGI1 (leucine rich glioma inactivated 1)
- NR1H2 (nuclear receptor subfamily 1 group H member 2)
- PPARGC1A (PPARG coactivator 1 alpha)
- TERT (telomerase reverse transcriptase)
